Disease: PHGDH deficiency
Species: Drosophila melanogaster
Database: Alliance of Genome Resources disease annotations
Description: A serine deficiency that has material basis in deficiency of phosphoglycerate dehydrogenase which results in a disruption of L-serine biosynthesis.
Identifier: DOID:0050722
Synonyms: PHGDHD; phosphoglycerate dehydrogenase deficiency
Parent terms: is a serine deficiency; is a microcephaly; is a visual epilepsy; is a carbohydrate metabolic disorder; is a Psychomotor Disorders
Evidence codes: IEA electronic annotation

Associated genes (1):
- CG6287 (uncharacterized protein): implicated, CEA (Mi{Trojan-GAL4.0}Phgdh<MI06828-TG4.0>) PMID:38416643 | implicated via orthology, IEA based on PHGDH (Hsa)
